GO term: amylo-alpha-1,6-glucosidase activity
Species: Canis lupus familiaris
Database: Gene Ontology annotations
Description: Catalysis of the hydrolysis of (1->6)-alpha-D-glucosidic branch linkages in glycogen phosphorylase limit dextrin. Limit dextrin is the highly branched core that remains after exhaustive treatment of glycogen with glycogen phosphorylase. It is formed because these enzymes cannot hydrolyze the (1->6) glycosidic linkages present.
Identifier: GO:0004135
Synonyms: amylo-1,6-glucosidase activity
Parent terms: is a alpha-glucosidase activity
Aspect: molecular function
Evidence codes: IBA biological aspect of ancestor; IEA electronic annotation

Genes annotated directly (1):
- AGL (amylo-alpha-1, 6-glucosidase, 4-alpha-glucanotransferase): enables, IEA; IBA
